Organism: Homo sapiens
Source: ChEA3 tissue library, cervix
Content: genes co-expressed with the factor in samples of this tissue

Co-expressed genes (300):
PSME3 YTHDF1 SMARCD1 GINS3 YKT6 JPT2 TFDP1 BCS1L SF1 ATIC FBL BRME1 SRP68 UNG LRRC59 MEST POLE3 GSPT1 EIF2S2 PPP2R2A TLCD3A AAR2 THAP10 S100A16 ALKBH1
EDC3 WDR53 TUBA4A MYBL2 RRM2 UTP4 ZBTB9 SYCE2 ARMCX5 SMYD5 SMG7 GINS2 DEDD HNRNPA0 CDCA5 BCL7B MCM6 ASF1B CPSF7 SZRD1 DCLRE1B PAICS GPATCH4 NOLC1 CS
AHCY WDR5 DLAT GARS1 RAD51 SLBP SURF2 IPO5 SERP1 KLF5 RPS3 LAMTOR1 EIF3J ABCF2 RP11-111F5.2 GEMIN4 PPP1R11 ZNF689 DKC1 PLAGL2 SLC35A4 RAE1 HCCS MRPL49 SYNCRIP
FHL3 KARS1 NIP7 STX5 NUCLEOLIN CHTF8 FUBP3 MSL3B PROSER1 MRTO4 VKORC1L1 TCF19 BYSL XK AATF HNRNPD CDCA8 FEN1 PNO1 CIZ1 PRPS2 SLC6A15 FBXO45 PPIL1 ERAL1
STRAP INTS5 CFAP184 HDGF APH1A SPATA2 POLD2 COMMD7 MIEF1 ANP32A GID8 PPP4C PRPF4 PSMC5 HDAC2 SF3A1 SH2D4A MYC METTL13 GAR1 AL022067.1 C11orf24 PDAP1 UBIAD1 SMIM24
CDCA4 GOT2 POLR1G DNAJC11 SF3B4 SNX25P1 PRDX5 TFG DTL FAF2 FARSB EEFSEC ZWINT WBP11 CDIP1 USP14 TYMS LHX6 RPA1 PARP2 TIMM22 CDCA7L CCT7 POM121 EIF5A
E2F7 SSRP1 SF3A3 ARHGAP11A CCNA2 GPR39 YWHAB ENOPH1 GNL3LP1 CENPH PRPS1 FAM120A RAB8A PRPF19 VAPB STK24 POLR2C SLC9A1 RP11-550F7.1 TMEM11 UBAP2L EIF4EBP1 SLC9A2 SLC38A5 GRPEL1
MAPKAPK3 DARS2 PLEK2 HNRNPAB RP11-343C2.11 REXO4 TARS2 FOXM1 BUD13 ERFE OGFOD1 MCM2 PORCN RFC5 POGLUT2 STAU1 UBE2R2 GLO1 RNASEH2A ORC1 CHCHD4 RHOD FAM222B PRCC NXT1
MRPL3 MRPL37 DROSHA BRMS1 ILF2 ASB13 CASC3 TMEM121 GTF3C4 ARMC6 NAXE CSTF2 ATF5 F8A1 AIP ERI3 GORASP2 MUL1 PPP1R8 NCOA5 DDX27 HIRIP3 ZNF416 PATL1 RBM22
CHAC2 PIGT EIF3B CCNK PTGES3 LRRC47 KCTD5 PEX19 TOMM34 MRPL15 STC2 YARS1 AURKA SUPT16H CPLANE2 CSNK2A2 ULBP3 CCDC86 MAK16 IL22RA1 ZNF212 TCOF1 METAP1 LSM2 VIPAS39
PPP1CC BOD1 ZNF890P RNF167 CCT4 RPS14 ZNF229 COQ3 EIF4H PRMT5 PPP2CA MAP2K5 TAGLN2 ST20-MTHFS LTAP1 XRCC1 CHERP GAPDH PPAT SMCO2 EIF5 CDC20 HNRNPUL2 RFWD3 ANP32B
LSM12 PSMD5 TSR2 COX5A MANBAL RDX PSMC1P1 TPM3 HNRNPA1 PSMD4P1 UBE2FP1 DCAF12 SEC63 STYXL1 PLP2 RP11-187C18.3 AIMP2 PGAM1 THAP4 SNAPIN FTSJ1 NCOA6 UBQLN4 COPS6 PA2G4

Transcription factor: CHAMP1 (chromosome alignment maintaining phosphoprotein 1)
